Transcription factor: ZFHX3 (zinc finger homeobox 3)
Species: Homo sapiens
Database: ChEA3 tissue library, brain
Content: genes co-expressed with the factor in samples of this tissue

Co-expressed genes (300):
ANKRD30BL, IMPDH1P11, RP11-216M21.1, KRTAP5-1, TNRC18P1, ELOA3P, USP17L2, SLC22A8, FAM90A15, MUC6, GPS2P2, SBF1P1, PTCH2, RP1-130L23.1, USP17L11, AP000438.4, USP17L24, USP17L25, USP17L26, SLC22A24, AC017028.1, MFAP1P1, SNX18P4, CHD5, RP13-36G14.3,
RP11-146D12.6, RP11-327I22.3, DNAH1, RP11-1212A22.1, ATXN3, JAKMIP3, GOLGA8A, TEX101, AC006427.2, AC026369.1, ZDHHC11B, MTUS2, CACNA1B, CACNA1C, RP11-118G23.4, PKD1P5, FAM153B, RP11-434C1.5, DLGAP2, FAM90A20, CTD-2146O16.1, RP11-958N24.1, RP11-10G15.4, SZT2, PKNOX2,
NPIPB5, RP5-926E3.1, YJEFN3, RP11-536C10.3, HYDIN2, CCDC57, MTND6P6, ANKRD24, PCNT, FAM153A, CHCHD3P2, AL596220.1, C4orf50, LRRK1, CACNA1D, RP11-652G5.2, SIAE, CSMD1, SPTBN4, CIT, IGSF9B, TRANK1, SMLR1, LOXHD1, ATP6V0CP1,
OR6L1P, RBPMS2P1, RP11-185J20.2, COL24A1, AC007875.2, KIAA1328, RP11-452D2.2, KCNT1, HLA-V, USP17L22, CFAP46, STUM, KRT8P31, OR13J1, CYP2A7, R3HDM1, PRSS51, RP11-49K24.9, RP11-822E23.6, LST1, NOPCHAP1, MICAL3, CDHR5, KYNU, XIRP1,
TSPYL2, GOLGA8B, RP11-293B7.1, SNX18P8, DENND3, ACOT11, TTN, SAFB2, ADAM32, CH17-472G23.4, FAM241A, B4GALNT2, CCNL2P1, PKD1P1, FAM50A, DMAC1P1, SLC34A3, NPIPB4, NRG3, USP17L7, KRT8P15, MAGI2, BICDL1, UNC80, TRIM54,
RP11-11N6.1, NAV2, AC018442.1, WASH5P, KRT8P48, FAM90A1, CCDC125, FAM228B, FSIP2, PRR9, ZBBX, CCDC144BP, SCGB3A2, CCDC61, CYB5R4, TRIM17, FAM153CP, C10orf53, FBXO15, CCDC136, MNMIP1, CCDC144A, ERVW-1, MUC3A, EPB41L2,
PNPLA7, FMN1, CH17-431G21.1, YLPM1, RP11-797H7.1, CATSPER2, GOLGA6L5P, CTB-127M13.1, UBAP1L, ATP9B, PSG3, KLRD1, CCDC180, KSR2, PSG6, DNM1P51, HRNR, SLC2A11, AMMECR1LP1, FAM90A11, SMG1P3, KMT2D, PKD1P6, TSPOAP1, TSPAN7,
HLA-DQA1, TBC1D10C, REL, KNOP1P4, MROH1, RTEL1, XAF1, CFLAR, PCLO, RBM33, KALRN, TIGD1, RP13-726E6.2, MROH7, RYR1, ANKRD26P3, PLEC, USP17L4, MTND2P11, UHRF2P1, SNX18P3, CICP4, WTIP, PLEKHG5, RIMBP2,
TLK2P1, GRM7, FRK, NUTM2A, AC011330.5, RP11-98J23.1, CSPG4P12, DSCAML1, MIPOL1, ZNF471, MDN1, KCNB1, BDP1, TRIO, PLEKHM1P1, INTU, MYO18A, CTAGE6, TRPM2, POU2AF1, RPAP2, FEZF2, SRRM2, RP11-408I18.9, MYLK3,
RP11-1212A22.4, COX6CP15, FOXB2, BLOC1S6, KRT8P42, DRC4, VPS53, NEDD4, RP11-459O16.7, CDR1, SLC26A1, ODF2L, MLIP, CROCC, CSPG4P11, NPIPB3, AC009299.4, RP11-486B10.4, SMG1P7, RP1-125I3.4, USP17L6P, SYCE1, CACNA1A, AC004945.1, CCND2P1,
ERC2, RP11-231C14.4, GRIN1, SMG1P1, RP11-959F10.6, RP11-441M10.1, CCPG1, CSMD2, AL023806.1, NPAS4, CACNA2D3, FAM47A, MUC20, SFT2D2, SMG1, C4BPB, CES4A, CACNG8, MCF2L2, MPRIP, AC079753.4, AC068279.3, USP17L9P, TMEM132D, ZBTB12BP,
RP11-556G22.1, GXYLT1P3, DIP2C-AS1, SYN3, GARNL3, TBC1D8B, WNK2, STMN1P1, AC124312.1, RP1-186E20.1, KCTD9P1, CACNA1I, ZNF445, SOD2, SPTLC3, TAC4, GADL1, NFASC, RP6-60B16.1, RNY4P13, TMEM45A, KCTD10P1, NUTM2HP, SCGB2B3P, ADGRB1
